mmu-miR-6537-3p
Mus musculus, DIANA-TarBase v9

Targets supported by HITS-CLIP (7):
Il1r1, Golph3, Rock1, Tnfrsf23, Ankfy1, Cdc26, Ubc
